YIPF2 (Homo sapiens): relations recorded in MSigDB transcription factor motif sets

YIPF2 has its expression controlled by ETS1; NRF1.